RHOQ
Homo sapiens, miEAA, NPInter mature

microRNAs (48):
hsa-miR-101-3p, hsa-miR-1208, hsa-miR-1277-3p, hsa-miR-1297, hsa-miR-130a-3p, hsa-miR-134-5p, hsa-miR-143-3p, hsa-miR-153-3p, hsa-miR-199a-3p, hsa-miR-199b-3p, hsa-miR-210-3p, hsa-miR-26a-2-3p, hsa-miR-26b-3p, hsa-miR-28-3p, hsa-miR-29a-3p, hsa-miR-3065-3p, hsa-miR-30d-3p, hsa-miR-30e-3p, hsa-miR-3118, hsa-miR-3136-5p, hsa-miR-3154, hsa-miR-411-3p, hsa-miR-421, hsa-miR-4255, hsa-miR-4282,
hsa-miR-4465, hsa-miR-495-3p, hsa-miR-498-5p, hsa-miR-548a-5p, hsa-miR-548b-3p, hsa-miR-548c-3p, hsa-miR-548d-3p, hsa-miR-548g-3p, hsa-miR-548h-5p, hsa-miR-548i, hsa-miR-548j-5p, hsa-miR-548n, hsa-miR-548w, hsa-miR-551b-3p, hsa-miR-559, hsa-miR-561-3p, hsa-miR-5688, hsa-miR-577, hsa-miR-582-3p, hsa-miR-758-3p, hsa-miR-802, hsa-miR-885-3p, hsa-miR-936
